Organism: Caenorhabditis elegans
Source: Alliance of Genome Resources disease annotations
Evidence codes: IEA electronic annotation

Associated genes (1):
- K04F10.1 (AXH domain-containing protein): implicated via orthology, IEA based on ATXN1 (Hsa), Atxn1 (Mmu)

Disease: spinocerebellar ataxia 1
An autosomal dominant cerebellar ataxia that is characterized by ataxia, dysarthria, dysphagia, dystonia and peripheral neuropathy that begins in early adulthood, has material basis in the expanded (CAG)n trinucleotide repeat of ataxin-1 gene on chromosome 6p22.
Identifier: DOID:0050954
Synonyms: ATXN1-RELATED CONDITION; cerebelloparenchymal disorder I; CPD1; Menzel type OPCA; olivopontocerebellar atrophy I; olivopontocerebellar atrophy IV
Parent terms: is a autosomal dominant cerebellar ataxia
